Systemic Candidiasis
Mus musculus, Rat Genome Database disease ontology annotations

Identifier: DOID:9005254
Synonyms: Systemic candida infections
Parent terms: is a systemic mycosis; is a candidiasis
Evidence codes: IEP expression pattern; IMP mutant phenotype

Genes annotated directly (2):
- Mpo (myeloperoxidase): severity, IMP PMID:12085336
- Tnf (tumor necrosis factor): IEP PMID:11562071
